Disease: osteosarcoma
Species: Homo sapiens
Database: GenCC gene-disease validity submissions
Identifier: MONDO:0009807

Genes (5):
- BLM (BLM RecQ like helicase): moderate (autosomal recessive, Genomics England PanelApp) PMID:28338660
- RECQL4 (RecQ like helicase 4): strong (autosomal recessive, Genomics England PanelApp) PMID:12612652 PMID:12734318
- SQSTM1 (sequestosome 1): strong (autosomal dominant, Genomics England PanelApp) PMID:11473345 PMID:12374763
- TNFRSF11A (TNF receptor superfamily member 11a): limited (autosomal dominant, Genomics England PanelApp) PMID:11351498 PMID:12673693
- WRN (WRN RecQ like helicase): moderate (autosomal recessive, Genomics England PanelApp) PMID:28338660
